Phenotype: resistance to chemicals: decreased (bile acid salt)
Species: Candida albicans SC5314
Database: Candida Genome Database phenotype annotations
Parent terms: is a resistance to chemicals: decreased

Genes whose perturbation gives this phenotype (1):
- CRZ2 (Crz2p): null, homozygous diploid, classical genetics PMID:29998470
